Pathway: BIOCARTA_IL22BP_PATHWAY
Species: Rattus norvegicus
Database: MSigDB C2, Enrichment Map gene sets
Note: members projected from human orthologs

Genes (8):
- Jak1 (Janus kinase 1)
- Stat3 (signal transducer and activator of transcription 3)
- Socs3 (suppressor of cytokine signaling 3)
- Jak2 (Janus kinase 2)
- Stat5a (signal transducer and activator of transcription 5A)
- Stat1 (signal transducer and activator of transcription 1)
- Jak3 (Janus kinase 3)
- Stat5b (signal transducer and activator of transcription 5B)
